Organism: Homo sapiens
Source: Harmonizome dataset GeneRIF Biological Term Annotations
Set type: biological term
Association: gene-biological term associations from literature-supported statements describing functions of genes
Measurement: association by literature curation

Genes (55):
CDK7, NFE2L2, KRAS, HSP90AA1, RELA, SPRR1B, RPS6KA2, MIR145, HIF1A, PTPN12, API5, CSF1, MAPK1, MAPK3, UBR1, TLR2, VEGFA, VHL, CDK1, MAP2K5, DLG1, CFL1, EDN1, DUSP1, PDGFB,
ERBB2, PTK6, DUSP6, BMI1, MMP9, AGT, MEF2C, MIR143, SIRT1, MAPK7, HOXB9, NOS3, NFKB1, CDC37, PRKCZ, SMAD3, KLF2, PTK2, EGF, CDK9, GAB1, FOS, DUSP5, MAP3K2, IRS1,
MEF2A, LAD1, GJA1, MET, CDK2

Gene list: erk5
